phosphotransferase activity, for other substituted phosphate groups (GO:0016780)
Caenorhabditis elegans, WormEnrichr library Coexpression Predicted GO Molecular Function 2018

Set type: genes predicted for the term from their co-expression with genes already linked to it

Genes (122):
- aap-1 (SH2 domain-containing protein)
- acl-11 (Phospholipid/glycerol acyltransferase domain-containing protein)
- algn-12 (Dol-P-Man:Man(7)GlcNAc(2)-PP-Dol alpha-1,6-mannosyltransferase)
- algn-2 (Alpha-1,3/1,6-mannosyltransferase ALG2)
- ani-2 (Anillin-like protein 2)
- apc-1 (Anaphase-promoting complex subunit 1)
- apc-17 (Anaphase-promoting complex subunit 1)
- aph-1 (Gamma-secretase subunit aph-1)
- aptf-3 (Transcription factor AP-2 C-terminal domain-containing protein)
- athp-2 (Bromodomain adjacent to zinc finger domain protein 1A)
- cdk-2 (Cyclin-dependent kinase 2;cyclin-dependent kinase)
- ced-7 (ABC transporter ced-7;ABC transporter domain-containing protein)
- clh-5 (Chloride channel protein)
- clh-6 (Chloride channel protein)
- clk-2 (Telomere length regulation protein clk-2)
- clpf-1 (Clp1 C-terminal domain-containing protein;Protein clpf-1)
- cnep-1 (CTD nuclear envelope phosphatase 1 homolog)
- cpsf-1 (Cleavage/polyadenylation specificity factor A subunit C-terminal domain-containing protein;putative cleavage and polyadenylation specificity factor subunit 1)
- cua-1 (P-type Cu(+) transporter)
- cup-5 (Polycystin cation channel PKD1/PKD2 domain-containing protein)
- cyh-1 (Cyclin-H)
- daf-2 (Insulin-like receptor subunit beta;Protein kinase domain-containing protein;receptor protein-tyrosine kinase)
- dhhc-8 (Palmitoyltransferase)
- dhhc-9 (Palmitoyltransferase)
- dolk-1 (dolichol kinase)
- drp-1 (Dynamin-1-like protein drp-1)
- ebp-1 (microtubule End Binding Protein)
- edc-3 (DFDF domain-containing protein)
- eef-1G (putative elongation factor 1-gamma)
- emc-5 (Membrane magnesium transporter)
- ergo-1 (Piwi domain-containing protein;Piwi-like protein ergo-1)
- exoc-7 (Exocyst complex component 7)
- F10E7.11 (ELM2 domain-containing protein)
- F13H10.3 (Amino acid transporter transmembrane domain-containing protein;Sodium-coupled neutral amino acid transporter 9 homolog)
- F23H11.2 (TATA box-binding protein-associated factor RNA polymerase I subunit B)
- F30F8.10 (N-alpha-acetyltransferase 60;histone acetyltransferase)
- F40F4.7 (N-terminal methionine N(alpha)-acetyltransferase NatE)
- fbxl-2 (F-box domain-containing protein)
- flh-1 (FLYWCH transcription factor 1)
- gip-1 (Gamma tubulin complex component protein N-terminal domain-containing protein;Gamma-tubulin complex component)
- gla-3 (C3H1-type domain-containing protein)
- glo-2 (Biogenesis of lysosome-related organelles complex 1 subunit 6;Biogenesis of lysosome-related organelles complex 1 subunit 7)
- glp-1 (glp-1/Notch intracellular domain)
- haf-3 (ABC transmembrane type-1 domain-containing protein)
- hex-4 (beta-N-acetylhexosaminidase)
- hira-1 (Protein HIRA;Protein HIRA-like C-terminal domain-containing protein)
- hmp-2 (Armadillo/beta-catenin-like repeat protein;Beta-catenin-like protein hmp-2)
- imb-2 (Importin N-terminal domain-containing protein)
- imb-3 (Importin N-terminal domain-containing protein)
- imp-1 (IntraMembrane Protease (IMPAS) family)
- inx-14 (Innexin-14)
- K12D12.5 (RNase H domain-containing protein)
- kin-4 (non-specific serine/threonine protein kinase)
- lex-1 (Tat-binding homolog 7)
- marc-6 (RING-type E3 ubiquitin transferase)
- mau-2 (Maternal uncoordinated protein 2)
- mct-5 (Major facilitator superfamily (MFS) profile domain-containing protein)
- mdt-17 (Mediator of RNA polymerase II transcription subunit 17)
- mes-1 (Protein mes-1)
- mes-6 (Polycomb protein mes-6)
- mics-1 (Mitochondrial scaffolding protein 1;PDZ domain-containing protein)
- mrp-4 (Multidrug resistance-associated protein 1)
- mrp-7 (Multidrug resistance protein mrp-7)
- mrp-8 (Multidrug resistance-associated protein 1)
- msh-2 (DNA mismatch repair proteins mutS family domain-containing protein)
- npp-10 (Nuclear pore complex protein Nup98)
- npp-9 (Nuclear Pore complex Protein)
- nprt-1 (Nicotinate phosphoribosyltransferase)
- nra-1 (Nicotinic receptor-associated protein 1)
- nte-1 (Patatin-like phospholipase domain-containing protein ZK370.4)
- ostb-1 (Dolichyl-diphosphooligosaccharide--protein glycosyltransferase 48 kDa subunit)
- paa-1 (putative serine/threonine-protein phosphatase PP2A regulatory subunit)
- pam-1 (Puromycin-sensitive aminopeptidase)
- pash-1 (DRBM domain-containing protein)
- patr-1 (Protein PAT1 homolog 1)
- pgap-1 (GPI inositol-deacylase)
- pgs-1 (CDP-diacylglycerol--glycerol-3-phosphate 3-phosphatidyltransferase)
- phkb-1 (Phosphorylase b kinase regulatory subunit)
- pigq-1 (PMT_2 domain-containing protein)
- pink-1 (Serine/threonine-protein kinase pink-1, mitochondrial)
- pold-1 (DNA polymerase delta catalytic subunit)
- pole-1 (DNA polymerase epsilon catalytic subunit)
- polq-1 (DNA polymerase theta)
- ppfr-2 (Protein Phosphatase Four Regulatory subunit)
- prmt-1 (Protein arginine N-methyltransferase 1)
- prp-8 (Pre-mRNA-splicing factor 8 homolog)
- psme-4 (Proteasome activator complex subunit 4)
- rcor-1 (REST corepressor rcor-1)
- rgr-1 (Mediator of RNA polymerase II transcription subunit 14)
- ribo-1 (Dolichyl-diphosphooligosaccharide--protein glycosyltransferase subunit 1)
- rpa-1 (putative replication factor A 73 kDa subunit)
- rpb-2 (DNA-directed RNA polymerase II subunit RPB2)
- rpc-1 (DNA-directed RNA polymerase subunit)
- ruvb-1 (RuvB-like 1)
- sel-10 (F-box/WD repeat-containing protein sel-10)
- smrc-1 (SWI/SNF-related matrix-associated actin-dependent regulator of chromatin subfamily A-like protein 1 homolog)
- smu-1 (Smu-1 suppressor of mec-8 and unc-52 protein)
- snpc-1.1 (snRNA-activating protein complex subunit 1)
- spd-2 (Spindle-defective protein 2)
- srgp-1 (Rho-GAP domain-containing protein)
- stt-3 (Dolichyl-diphosphooligosaccharide--protein glycosyltransferase subunit stt-3)
- suf-1 (Suppressor of forked domain-containing protein)
- T16G12.6 (Exportin-T)
- tbc-10 (Rab-GAP TBC domain-containing protein)
- tbc-9 (Rab-GAP TBC domain-containing protein)
- tbcd-1 (Tubulin-specific chaperone D)
- tbg-1 (Tubulin gamma chain)
- teg-4 (Splicing factor 3B subunit 3)
- thum-3 (THUMP domain-containing protein)
- tlf-1 (TATA box-binding protein-like 1)
- tlk-1 (Protein kinase domain-containing protein;Serine/threonine-protein kinase tousled-like 1)
- tut-2 (Cytoplasmic tRNA 2-thiolation protein 2)
- uba-1 (E1 ubiquitin-activating enzyme)
- ubq-1 (Ubiquitin-related)
- usp28 (USP domain-containing protein;putative ubiquitin carboxyl-terminal hydrolase K02C4.3)
- vps-15 (non-specific serine/threonine protein kinase)
- vps-41 (Vacuolar protein sorting-associated protein 41 homolog)
- vps-51 (Vacuolar protein sorting-associated protein 51 homolog)
- xpo-3 (Exportin-T)
- Y48B6A.10 (Protein kinase domain-containing protein)
- ythc-2 (putative ATP-dependent RNA helicase spindle-E)
- zipt-3 (Zinc/iron permease)
